Organism: Caenorhabditis elegans
Source: WormEnrichr library GO Biological Process AutoRIF
Set type: genes linked to the term through PubMed papers that mention both

Genes (63):
- aak-2 (5'-AMP-activated protein kinase catalytic subunit alpha-2)
- age-1 (Phosphatidylinositol 3-kinase age-1)
- akt-1 (Serine/threonine-protein kinase akt-1)
- arf-6 (ADP-ribosylation factor 6)
- ced-1 (Cell death abnormality protein 1)
- ced-10 (Ras-related protein ced-10)
- ced-2 (Cell death abnormality protein 2;SH3 domain-containing protein)
- ced-5 (Dedicator of cytokinesis protein 1)
- clk-1 (NADPH-dependent 3-demethoxyubiquinone 3-hydroxylase, mitochondrial)
- cpl-1 (Cathepsin L-like)
- daf-14 (Smad-related protein daf-14)
- daf-15 (Raptor N-terminal CASPase-like domain-containing protein)
- daf-16 (Forkhead box protein O)
- daf-2 (Insulin-like receptor subunit beta;Protein kinase domain-containing protein;receptor protein-tyrosine kinase)
- daf-28 (uncharacterized protein)
- daf-3 (Smad protein daf-3)
- daf-5 (Ski protein homolog)
- daf-7 (Dauer larva development regulatory growth factor daf-7)
- daf-8 (Smad protein daf-8)
- dat-1 (Sodium-dependent dopamine transporter)
- ddo-3 (D-aspartate oxidase 3)
- dlk-1 (Mitogen-activated protein kinase kinase kinase dlk-1)
- dop-1 (Dopamine receptor 1)
- eat-2 (Neuronal acetylcholine receptor subunit eat-2)
- egl-3 (Neuroendocrine convertase 2)
- flcn-1 (Folliculin;Folliculin DENN domain-containing protein;UDENN FLCN/SMCR8-type domain-containing protein)
- flp-21 (GLGPRPLRF-amide)
- flr-4 (Serine/threonine-protein kinase flr-4)
- glo-3 (Gut granule LOss)
- him-8 (C2H2-type domain-containing protein)
- ins-1 (Insulin-like peptide INSL5)
- ins-17 (Insulin-like peptide 17)
- ins-18 (INSulin related)
- ins-4 (putative insulin-like peptide beta-type 1)
- ins-6 (putative insulin-like peptide beta-type 5)
- ins-7 (Insulin-like peptide 7;putative insulin-like peptide beta-type 4)
- ist-1 (IRS-type PTB domain-containing protein)
- lrk-1 (Leucine-rich repeat serine/threonine-protein kinase 1)
- mec-4 (Degenerin mec-4)
- mig-2 (Ras-related C3 botulinum toxin substrate 1;Signal recognition particle protein)
- mig-5 (Segment polarity protein dishevelled homolog mig-5)
- nab-1 (Neurabin-1)
- nhr-1 (Nuclear hormone receptor family member nhr-1;Nuclear receptor domain-containing protein)
- nhr-8 (Nuclear hormone receptor family member nhr-8)
- nlp-3 (Neuropeptide-Like Protein)
- nlp-8 (SFDRMGGTEFGLM)
- prkl-1 (LIM zinc-binding domain-containing protein)
- rab-35 (Ras-related protein Rab-35)
- rab-5 (small monomeric GTPase)
- rac-2 (Ras-related protein rac-2)
- rho-1 (Ras-like GTP-binding protein rhoA)
- rict-1 (RICTOR_N domain-containing protein;Rapamycin-insensitive companion of mTOR domain-containing protein)
- rme-4 (UDENN domain-containing protein)
- skn-1 (BZIP domain-containing protein;Protein skinhead-1)
- ssu-1 (Sulfotransferase ssu-1)
- syd-1 (Rho GTPase-activating protein syd-1)
- tbc-10 (Rab-GAP TBC domain-containing protein)
- trx-3 (protein-disulfide reductase)
- trx-4 (Thioredoxin)
- trxr-1 (Thioredoxin reductase 1;thioredoxin-disulfide reductase)
- txl-1 (Thioredoxin-like protein)
- unc-13 (Phorbol ester/diacylglycerol-binding protein unc-13;Protein kinase C)
- vang-1 (Vang-like protein)

Gene list: peptide catabolic process (GO:0043171)
